Gene set: endoribonuclease activity (GO:0004521)
Species: Danio rerio
Database: FishEnrichr library GO Molecular Function 2018
Set type: genes annotated to a Gene Ontology molecular function

Genes (16):
rnaseka cpsf3 endou endou2 piwil2 endouc rnasekb lactb2 nob1 tsnax rcl1 rnaset2l si:dkey-222f8 tsn piwil1 rnaset2
